TAL1_erythroblast_mm9_4
Mus musculus (genes given as human orthologs), Harmonizome dataset ENCODE Transcription Factor Binding Site Profiles

Set type: transcription factor binding site profile
Association: gene-transcription factor binding site profile associations by binding of transcription factor near transcription start site of gene in cell line
Measurement: transcription factor DNA-binding by ChIP-seq

Genes (558):
MGAT4B, MOB2, LMBR1, RNASEL, GRK6, RNASEH2C, ASB1, ZNF790, TACSTD2, ST3GAL2, ACTRT3, FAM76A, WIPF1, SNRNP40, SNCA, ARL9, PPP1R13B, MRPL11, NXPE4, TMEM120B, CSK, PRDX6, WDTC1, KLK3, RAB30,
SIVA1, ADD1, DNAJB2, MST1, H1-1, EPOR, CTBP1, WNK4, CYB5R3, FAM76B, C11orf91, RPS6KA1, APEH, CCR1, EMILIN2, NANOG, TSPAN32, MIR449A, SPTY2D1, PFKL, MIR449B, SLC16A10, SLC4A1, LMO2, ADISSP,
ILRUN, YBX3, FUCA2, PARP16, PPAN, PARL, ERMP1, CCNE1, SLC18A3, TRIM56, NEAT1, PSKH1, EMC10, KCTD7, RPAIN, ERMAP, TPRG1L, CBFA2T3, CRLF3, TMEM131L, BACH1, CLCN6, PCDHGB6, ZBTB46, RNASE6,
NFE2L2, DHDH, ARMC9, PCDHGB2, AGFG2, SOWAHA, ST3GAL5, EFHD2, PMF1, TSPO2, UBA7, PARP1, FXN, AACS, DAGLB, ZC3H4, KRTAP5-5, NFXL1, TNFAIP2, GFAP, AP5S1, BAZ2A, TTC39A, IFRD2, LRRC8B,
NUP88, GALNT1, GPER1, RMDN3, SLFN14, GPR3, DCAF11, DCAF8, CREG1, PAQR6, ART4, PDIA2, PSMF1, PTGIR, FADD, SLC48A1, SRRM1, HYAL2, C16orf54, EIF3I, SMAP1, GINS4, MAP2K4, CEP57, SRSF5,
TMOD3, PKD1L3, MTFR1, HOOK2, HMBS, TMX1, TNNC1, CD79B, ZSWIM9, PHETA2, AP1M2, RAB3IL1, RMC1, ASB6, PUM1, FAM13A, EIF2AK1, GYPA, G3BP1, SH3TC2, FAM78A, GMIP, NDST2, HAVCR2, UBE2O,
OTUD5, SEC14L1, GID8, H3C10, RAB5C, KRTAP4-8, NCLN, ACKR1, ELF1, DNAJA3, MAP2K2, CASP2, ARTN, GRAP2, SPG21, ITGA4, IBA57, EIF3B, MIR876, GLRX5, ANKFY1, CCRL2, ACP1, TLCD4, PPP1R37,
B3GNT3, PIRT, MIR449C, PIK3CB, RPP25, CANX, ISG20, EPB42, STX11, NHLH2, LPAR2, LUZP1, MRAP, EVI5, PPP3CB, NANP, ISCA1, PITHD1, GRK5, ABHD16A, SMIM5, CDK5RAP3, CABIN1, TRIM23, TPCN1,
TCP11L2, IRGM, ISG15, SLC2A4, GPR150, SLC66A2, APOL2, BTNL2, TNFRSF14, ZBTB12, VAMP8, AQP3, NCKIPSD, SLC25A21, SFRP5, CMAS, EHBP1L1, MFSD2B, PCDHB13, MYLIP, CHIT1, HEMGN, GARIN5A, FN3K, CDK14,
BLM, MACIR, MIMS2, PIGL, FGD4, CKAP2L, SGF29, RBCK1, TRAPPC13, SEPTIN1, UBLCP1, PLEKHO2, SBNO2, RNPC3, CPOX, MYH10, CTCFL, GLO1, MTHFR, DDX23, ARHGEF25, ERO1A, MED15, SELPLG, DELE1,
INTS6L, OR52K2, EIF5B, UBE2F, F2, MVB12B, PPA1, SH3YL1, GRID2IP, GUCD1, MDC1, STX2, RAD23A, TRAPPC9, SCARB1, TMED1, NDUFA13, TMEM86B, TMEM190, NISCH, PLAGL2, TANGO2, TNFRSF21, H2AC13, SLC38A5,
PSME3, C1orf52, RABGAP1L, ABCB9, TRIM10, SDE2, SLC40A1, ICAM4, DSTN, SPPL2B, KRTAP9-1, THAP6, SHB, GTF2B, NHLRC4, OR51M1, GYPC, FECH, NUDT19, ISLR, SSX2IP, FERMT3, CEP70, SIN3A, SLC22A4,
EP400, KLF1, SMPD1, THTPA, OR52A1, SNX32, KRTAP10-4, CDC42EP4, GGA1, CAT, WBP4, DDIT3, NSMAF, HBB, IL40, VAMP2, RAC2, ERLN, SLC25A51, GSE1, PCDHGB1, RABGEF1, PDIA3, FBXO3, KEL,
CHD9, SLC16A13, ABCB6, MPP2, KRTAP4-4, TGFBR3L, TMC6, KRTAP5-4, KRTAP10-10, SIPA1, YPEL4, NATD1, NDUFS5, GPX1, PELO, MRPL15, CENPH, MAP1LC3B, B9D2, ALDH4A1, ATG4B, NXPE2, MYBL2, FADS3, SLC6A9,
BTNL10P, AKAP7, TMEM258, MCPH1, NPRL3, POU6F1, TLCD5, KRTAP10-7, IBTK, AQP8, KCNN4, SMIM3, CCL21, EPB41, ATP6V0A1, LSM7, PCDHA6, UBE2L6, PPP1R15A, IL20, RNF123, THAP4, ATP2B4, MTF1, RNF139,
LIG1, PIGQ, ISOC2, ATG4D, HLA-A, HECTD1, OAF, SHLD1, USP18, SCRT1, KGD4, BTG2, TMEM234, SMAD3, MIR877, SACK1G, CERCAM, E4F1, GSK3A, PKHD1L1, UNC119, ARK2N, TMEM270, PDCD4, GTPBP2,
KRTAP12-2, TREML2, TRIM58, GDPD3, PNPO, SPTA1, SLC35E2A, KCTD14, C8G, STOM, NOC3L, ACHE, PPOX, SPIC, PARVB, PLVAP, ABCG4, XRCC2, IL11RA, UROS, RPUSD4, H2BC13, C9orf40, TBL3, EIF4G1,
GP1BA, ORMDL3, ACP5, ARL6IP1, PFN3, MKLN1, KRTAP4-9, JAK2, INTS1, TMCC2, IFNGR2, NTN3, CTSE, HECTD3, H4C14, SLC43A3, SMAP2, H4C4, GTF3C4, RBM39, SPTB, PRDX2, HERC1, ARF5, WFIKKN2,
CDAN1, METTL6, BSG, EPN1, RPS26, SNORA69, FBXW7, SLC30A10, KLF11, PTDSS2, TMEM62, TSSK6, ALPK3, COMTD1, BRAF, CCDC24, BCCIP, PGLS, UROD, LYL1, SIRAL1, METAP2, JOSD2, IFNL3, RHAG,
ORC2, DAAM1, DNAJB3P, ASIC4, FAM169A, INSIG1, FEN1, AREL1, DNM2, ABCB4, RHD, BRD7, PDK1, CAMSAP3, FCF1, UBAP1L, PKD2L2, COG1, TMC8, TFRC, MYNN, WIPI1, USP15, TMOD1, FAM234B,
SLC30A9, DEDD2, SYNE3, GNAS-AS1, CAMSAP2, TUBB4B, CABP2, KIF23, SLC9A1, UQCC3, TLNRD1, SNX22, POFUT1, CALHM6, CTSB, TMEM14C, UTP6, YLPM1, ZRSR2P1, WDR55, PCDHB15, DEPDC1B, CYP21A2, ADCY6, TLK1,
PROKR1, SRD5A3, PAK6, PLEKHA4, DDX31, NRAP, AHCTF1, ITGA2B, KLHL7, TRAK1, FHDC1, AK8, OCIAD1, LRRC39, KLF10, NUTF2, RPL39, JAML, WWP2, EAF1, PYCR2, LBR, JOSD1, TFR2, MEPCE,
DNAJA4, ZCCHC17, CATSPER2, ROGDI, CRIP2, UCP2, LAPTM4A, FRRS1
